Organism: Mus musculus
Source: Gene Ontology annotations
Aspect: biological process
Evidence codes: IBA biological aspect of ancestor; IEA electronic annotation; IGI genetic interaction; IMP mutant phenotype; ISO sequence orthology

Genes annotated directly (11):
- Scp2 (sterol carrier protein 2, liver): acts upstream of or within, IGI with Fabp1 PMID:29763591
- Myof (myoferlin): acts upstream of or within, IGI with Dysf PMID:24177035 | involved in, IEA
- Gk5: involved in, IBA
- Fabp1 (fatty acid binding protein 1, liver): acts upstream of or within, IMP (occurs in brain) PMID:27167970; IGI with Scp2 PMID:29763591
- Angptl3 (angiopoietin-like 3): involved in, IEA; ISO
- Coq2 (coenzyme Q2 4-hydroxybenzoate polyprenyltransferase): involved in, IEA; ISO
- Coq3 (coenzyme Q3 methyltransferase): involved in, IEA; ISO
- Tkfc (triokinase, FMN cyclase): involved in, IEA
- Gk2: involved in, IBA
- Dysf (dysferlin): acts upstream of or within, IGI with Myof PMID:24177035; IMP PMID:24177035 | involved in, IEA
- Gk: acts upstream of or within, IMP PMID:16105550; IMP PMID:21536471; IMP PMID:9302256 | involved in, IBA

Further genes annotated to more specific terms (5):
Got1, Gpd2, Lep, Pck1, Pgp

GO term: glycerol metabolic process
The chemical reactions and pathways involving glycerol, 1,2,3-propanetriol, a sweet, hygroscopic, viscous liquid, widely distributed in nature as a constituent of many lipids.
Identifier: GO:0006071
Synonyms: glycerol metabolism
Parent terms: is a carbohydrate metabolic process; is a polyol metabolic process
Child terms with annotated genes: glycerol biosynthetic process (4); glycerol catabolic process (5)
